Organism: Mus musculus
Source: Enrichr library MGI Mammalian Phenotype 2017
Set type: genes associated with a phenotype

Genes (94):
Abca2, Abcd1, Abcd2, Abl2, Actb, Agtpbp1, Araf, Atcay, Atp13a2, Atp2b2, Atp6v0a4, Atp8a2, Atxn7, Bdnf, Bhlhe22, Cacna1a, Cacna2d2, Canx, Ceacam16, Cers5, Chd7, Clp1, Cntn1, Cntnap1, Cntnap2,
Col1a1, Cox6a1, Cpe, Dab1, Dnajc5, Drd3, Dst, En2, Fzr1, Gnaq, Grid2, Grm5, Hgs, Hprt1, Hsd17b1, Htt, Itga8, Kcna1, Kcnj10, Kcnj15, Kcnj6, Kcnk3, Kcnn2, Kif1a, Kif1b,
Lama2, Lmx1a, Lpin1, Lrrk2, Ltn1, Lynx1, Maoa, Mapt, Mecp2, Mgat2, Psap, Myo1h, Napa, Ndufs4, Nlgn3, Nova1, Npy6r, Nrep, Ntf3, Oca2, Park7, Pde10a, Pitrm1, Pla2g6, Plcl1,
Pou4f3, Ppt1, Prdm8, Pmp22, Reln, Scn8a, Shank3, Sigmar1, Slc1a3, Smc6, Spg7, Th, Tlr4, Tnf, Vac14, Vwa1, Wnt1, Zdhhc13, Zfp423

Set: MP:0001516 abnormal motor coordination/ balance
